Organism: Caenorhabditis elegans
Source: Alliance of Genome Resources disease annotations
Evidence codes: IEA electronic annotation

Associated genes (1):
- ptp-2 (Tyrosine-protein phosphatase non-receptor type ptp-2): implicated via orthology, IEA based on PTPN11 (Hsa), Ptpn11 (Mmu), csw (Dme)

Disease: Noonan syndrome 1
A Noonan syndrome that has material basis in the PTPN11 gene on chromosome 12q24.
Identifier: DOID:0060578
Synonyms: Noonan syndrome type 1; NS1
Parent terms: is a autosomal dominant disease; is a Noonan syndrome
